regulation of termination of DNA-templated transcription
Escherichia coli K-12, Gene Ontology annotations

Any process that modulates the frequency, rate, extent, or location of DNA-templated transcription termination, the process in which transcription is completed; the formation of phosphodiester bonds ceases, the RNA-DNA hybrid dissociates, and RNA polymerase releases the DNA.

Identifier: GO:0031554
Synonyms: regulation of DNA-dependent transcription, termination; regulation of DNA-templated transcription, termination; regulation of transcription termination, DNA-dependent
Parent terms: is a regulation of protein-containing complex disassembly; is a regulation of RNA biosynthetic process
Regulates: regulates DNA-templated transcription termination
Child terms with annotated genes: positive regulation of termination of DNA-templated transcription (10); negative regulation of termination of DNA-templated transcription (19)
Aspect: biological process
Evidence codes: IEA electronic annotation; IMP mutant phenotype

Genes annotated directly (4):
- nusA (transcription termination/antitermination protein NusA): involved in, IEA
- rof (modulator of Rho-dependent transcription termination): acts upstream of or within, IMP PMID:17565995
- thrL (thr operon leader peptide): involved in, IEA
- tnaC (tnaAB operon leader peptide): involved in, IEA

Further genes annotated to more specific terms (25):
rpsJ, rpsD, pepA, rfaH, suhB, rplD, rhoL, srmB, rpoB, nusG, nusB, yqgF, ilvL, cspE, ybeY, rpoZ, mgtL, rpoA, pyrL, cspA, cspC, cnu, speFL, quuD, rpoC
